Phenotype: osteoblast proliferation
Species: Danio rerio
Database: ZFIN single-gene phenotypes, by affected structure or process
Description: The multiplication or reproduction of osteoblasts, resulting in the expansion of an osteoblast cell population. An osteoblast is a bone-forming cell which secretes an extracellular matrix. Hydroxyapatite crystals are then deposited into the matrix to form bone.
Identifier: GO:0033687
Parent terms: is a cell population proliferation
Aspect: biological process

Genes whose perturbation gives this phenotype (3):
- ihha (Indian hedgehog signaling molecule a): (disrupted) ihha<hu2131/hu2131>; b1212Tg ZDB-PUB-120529-44
- fgfr3 (fibroblast growth factor receptor 3): (decreased occurrence) fgfr3<zf3389/zf3389> (AB) ZDB-PUB-200710-20; (decreased occurrence) fgfr3<zf3388/zf3388> (AB) ZDB-PUB-200710-20
- ptch1 (patched 1): (increased occurrence) ptch1<tj222/tj222>; b1212Tg ZDB-PUB-120529-44
